GO term: ATPase-coupled intramembrane lipid carrier activity
Species: Mus musculus
Database: Gene Ontology annotations
Description: Catalysis of the movement of lipids from one membrane leaflet to the other, driven by ATP hydrolysis. This includes flippases and floppases.
Identifier: GO:0140326
Parent terms: is a intramembrane lipid carrier activity; is a ATP-dependent activity
Child terms with annotated genes: flippase activity (16); floppase activity (17)
Aspect: molecular function
Evidence codes: EXP inferred from experiment; IBA biological aspect of ancestor; IEA electronic annotation; IMP mutant phenotype; ISO sequence orthology; ISS sequence or structural similarity

Genes annotated directly (16):
- Abca1 (ATP-binding cassette, sub-family A member 1): enables, IEA; ISS; ISO
- Abca12 (ATP-binding cassette, sub-family A member 12): enables, IEA; ISS; ISO
- Abca3 (ATP-binding cassette, sub-family A member 3): enables, EXP PMID:17142808; IEA; ISO
- Abca4 (ATP-binding cassette, sub-family A member 4): enables, IMP PMID:10412977; EXP PMID:22735453; IEA; IBA; 1 more
- Abca7 (ATP-binding cassette, sub-family A member 7): enables, ISO
- Abcb1a (ATP-binding cassette, sub-family B member 1A): enables, EXP PMID:8898203; IEA; ISO
- Abcb1b (ATP-binding cassette, sub-family B member 1B): enables, IEA; ISS; ISO
- Abcb4 (ATP-binding cassette, sub-family B member 4): enables, EXP PMID:7912658; IEA
- Atp11c (ATPase, class VI, type 11C): enables, EXP PMID:21423173; EXP PMID:24898253; EXP PMID:24904167; EXP PMID:26799398; 4 more
- Atp8a1 (ATPase phospholipid transporting 8A1): enables, EXP PMID:20224745; IEA; IBA; ISO
- Atp8a2 (ATPase, aminophospholipid transporter-like, class I, type 8A, member 2): enables, IEA; ISS; IBA
- Atp8b3 (ATPase, class I, type 8B, member 3): enables, EXP PMID:14975727; IEA; IBA
- Atp8b4 (ATPase, class I, type 8B, member 4): enables, IEA; IBA
- Atp8b5 (ATPase, class I, type 8B, member 5): enables, IEA; IBA
- Atp9a (ATPase, class II, type 9A): enables, IEA; ISS; IBA
- Atp9b (ATPase, class II, type 9B): enables, IEA; IBA

Genes annotated directly: enables, IEA; ISS; IBA; ISO (6):
Atp10a Atp10b Atp11a Atp11b Atp8b1 Atp8b2

Further genes annotated to more specific terms (6):
- Cdc50a (cell division cycle 50 P4-ATPase accessory subunit A)
- Abcg1 (ATP binding cassette subfamily G member 1)
- Rft1 (RFT1 homolog)
- Abca2 (ATP-binding cassette, sub-family A member 2)
- Cdc50b (cell division cycle 50 P4-ATPase accessory subunit B)
- Mfsd2a (MFSD2 lysolipid transporter A, lysophospholipid)
